Organism: Homo sapiens
Source: Enrichr library DisGeNET
Set type: genes associated with a disease
Resource: https://www.disgenet.org

Genes (209):
ADAP2, ADCY8, ADM, ALDH1L1, ALK, AMPD1, APOB, APOBEC1, APP, APRT, AR, ATM, AURKA, BCL11A, BIRC5, BLVRB, BMP2, BRAF, BRCA1, BRCA2, BRIP1, BTF3P11, CALM1, CALM2, CALM3,
CAMP, CCL5, CCN1, CCN3, CCN5, CCNA2, CCND1, CD19, CD38, CDC42, CDKN1B, CDKN2A, CDKN2B-AS1, CEBPD, CELF1, CGA, CIB1, CNTN2, CREB1, CRTAC1, CRYBA1, CSF3, CXCL12, DACH1, DHH,
DPYSL2, EGF, EGFR, ELK3, ENO2, EPAS1, EPHB1, EPHB2, ERBB2, ERBB4, ERCC4, ESR1, EVI2A, EVI2B, FANCA, FANCB, FANCC, FANCD2, FANCE, FANCF, FANCG, FANCI, FANCL, FANCM, FBXW7,
FN1, GDNF, GFAP, GH1, GLI1, GNAS, GRHL3, GRN, HGF, HIPK2, HOXB1, HOXB2, HOXB3, HOXB4, HOXB5, HOXB6, HOXB7, HOXB8, HOXB9, HOXB@, HRAS, HSF1, HTC2, IDH1, ILF3,
JAK2, KIAA1549, KIT, KITLG, LRRC37A, LRRC37A2, LRRC37A3, LRRC37A4P, LRRC37B, LSM2, MAGEB2, MAP2K1, MAP2K7, MAPK1, MAPK3, MATN2, MBNL1, MDK, MEN1, METAP2, MGMT, MIR10B, MIR204, MLH1, MMP13,
MPZ, MRC1, MSH2, MSH6, MTG1, MTOR, MXD1, NF1, NF2, NFIX, NGFR, NME1, NMS, NRAS, OMG, PAK1, PDGFRA, PGD, PGR, PICALM, PIK3CA, PIK3CB, PIK3CD, PIK3CG, PMS2,
POLA1, POMC, PPP3CA, PRKAR1A, PTCH1, PTEN, PTN, PTPN11, RAF1, RASA1, RASSF1, RET, RGS6, RHEB, RNF135, RNMT, RPS6KA1, RUNX1, S100A1, S100B, SDHB, SDHC, SDHD, SGSM3, SLC1A5,
SLC1A7, SLC6A2, SLX4, SMAD1, SNAP91, SOX9, SPP1, SPRED1, SPRY1, STAT3, SULT4A1, SUZ12, TBL1XR1, TCHP, TGFB1, THRA, TIA1, TIAL1, TLK2, TNC, TNF, TNFRSF11B, TNXB, TP53, TPT1,
TSC1, TWSG1, TYK2, UBE2T, UTP6, VCP, VHL, WASF1, ZHX2

Gene set: Neurofibromatosis 1
